GO term: RISC-loading complex
Species: Rattus norvegicus
Database: Gene Ontology annotations
Description: A trimeric protein complex required for the formation of a mature RNA-induced silencing complex (RISC). In humans the complex is composed of the endonuclease Dicer (DICER1), TRBP (TARBP2) and the Argonaute protein Ago2 (EIF2C2/AGO2). Within the complex, Dicer and TRBP are required to process precursor miRNAs (pre-miRNAs) to mature miRNAs and then load them onto Ago2. Ago2 bound to the mature miRNA constitutes the minimal RISC and may subsequently dissociate from Dicer and TRBP. This complex has endoribonuclease activity.
Identifier: GO:0070578
Synonyms: microRNA loading complex; miRLC
Parent terms: is a endoribonuclease complex
Aspect: cellular component
Evidence codes: IBA biological aspect of ancestor; IEA electronic annotation; ISO sequence orthology; ISS sequence or structural similarity

Genes annotated directly (5):
- Mir28 (microRNA 28): part of, ISO
- Ago2 (argonaute RISC catalytic component 2): part of, ISS; ISO
- Prkra (protein activator of interferon induced protein kinase EIF2AK2): part of, IBA; ISO
- Tarbp2 (Tarbp2 subunit of RISC loading complex): part of, IEA; ISS; IBA; ISO
- Mir27a (microRNA 27a): part of, ISO

Genes annotated directly: part of, IEA; ISO (5):
- Ago1 (argonaute RISC component 1)
- Ago3 (argonaute RISC catalytic component 3)
- Ago4 (argonaute RISC component 4)
- Dhx9 (DExH-box helicase 9)
- Dicer1 (dicer 1 ribonuclease III)
